Organism: Homo sapiens
Source: Enrichr library CellMarker Augmented 2021
Set type: marker genes of a cell type
Resource: http://biocc.hrbmu.edu.cn/CellMarker/

Genes (96):
PARVA, MID1, EPHA2, LOX, OSMR, LARP6, COL5A2, SRPX, FERMT2, FAT1, TNC, EGFR, DZIP1, FN1, RASSF8, DOCK1, SYDE1, CAV1, PLAT, CALD1, TANC1, PTPRG, PPFIBP1, SH3BP4, NTN4,
APP, KITLG, CRIM1, COL12A1, ALCAM, EDIL3, SCARA3, NUAK1, COL4A2, EFEMP1, GPX8, ITGAV, AMOTL2, YAP1, RAI14, FAM114A1, SRPX2, NCKAP1, TEAD1, CTTNBP2NL, CHST3, GPR176, ARSJ, MCAM, SNAI2,
LRIG3, LAMB1, BCAR1, FKBP9, HTRA1, ENAH, DPYSL3, GJA1, GPC1, PLOD2, SH3PXD2B, LAMC1, SGCE, SH3D19, SMARCA1, APBB2, COL4A1, CNN3, FBN1, MYO1B, S100A16, ARHGEF17, DCBLD2, GNG12, FRMD6,
SNX7, COL16A1, NAV2, RBFOX2, MAP1B, DST, TJP1, MPDZ, ANTXR1, RND3, ADGRL2, PALLD, PLS3, STARD13, WWTR1, SGCB, PTPN21, DDAH1, CAP2, FSTL1, TGFB2

Gene set: Mesenchymal Progenitor cell:Cartilage
